# hemostasis

Organism: Homo sapiens
Source: miEAA, miRPathDB GO Biological process mature

microRNAs (14):
- hsa-miR-1-3p
- hsa-miR-106a-5p
- hsa-miR-143-3p
- hsa-miR-1471
- hsa-miR-149-5p
- hsa-miR-155-5p
- hsa-miR-203a-3p
- hsa-miR-204-5p
- hsa-miR-205-5p
- hsa-miR-224-5p
- hsa-miR-29b-3p
- hsa-miR-34a-5p
- hsa-miR-425-3p
- hsa-miR-451a
